interleukin-5-mediated signaling pathway (GO:0038043)
Mus musculus, miEAA, GO Annotations indirect mature

microRNAs (30):
mmu-miR-3085-3p, mmu-miR-448-3p, mmu-miR-367-3p, mmu-miR-669f-3p, mmu-miR-378a-3p, mmu-miR-1896, mmu-miR-381-3p, mmu-miR-363-3p, mmu-miR-3064-5p, mmu-miR-3110-5p, mmu-miR-3473b, mmu-miR-135a-2-3p, mmu-miR-375-3p, mmu-miR-25-3p, mmu-miR-292a-5p, mmu-miR-5101, mmu-miR-92b-3p, mmu-miR-290a-5p, mmu-miR-153-3p, mmu-miR-1958, mmu-miR-92a-3p, mmu-miR-669i, mmu-miR-3087-3p, mmu-miR-669j, mmu-miR-3470a,
mmu-miR-759, mmu-miR-32-5p, mmu-miR-5125, mmu-miR-149-5p, mmu-miR-539-3p
